Organism: Homo sapiens
Source: Enrichr library DisGeNET
Set type: genes associated with a disease
Resource: https://www.disgenet.org

Genes (11):
- ADH1B (alcohol dehydrogenase 1B (class I), beta polypeptide)
- AP2S1 (adaptor related protein complex 2 subunit sigma 1)
- CALCA (calcitonin related polypeptide alpha)
- CASR (calcium sensing receptor)
- CD59 (CD59 molecule (CD59 blood group))
- GNA11 (G protein subunit alpha 11)
- HPT (hypoparathyroidism)
- PTH (parathyroid hormone)
- RET (ret proto-oncogene)
- RNASE1 (ribonuclease A family member 1, pancreatic)
- SGCG (sarcoglycan gamma)

Set: Familial benign hypercalcemia
